regulation of circadian sleep/wake cycle, sleep
Rattus norvegicus, Gene Ontology annotations

Any process that modulates the frequency, rate or extent of sleep; a readily reversible state of reduced awareness and metabolic activity that occurs periodically in many animals.

Identifier: GO:0045187
Synonyms: regulation of sleep
Parent terms: is a regulation of circadian sleep/wake cycle
Regulates: regulates circadian sleep/wake cycle, sleep
Child terms with annotated genes: regulation of circadian sleep/wake cycle, REM sleep (11); negative regulation of circadian sleep/wake cycle, sleep (7); regulation of circadian sleep/wake cycle, non-REM sleep (22); positive regulation of circadian sleep/wake cycle, sleep (17)
Aspect: biological process
Evidence codes: IBA biological aspect of ancestor; IDA direct assay; IEA electronic annotation; IEP expression pattern; IMP mutant phenotype; ISO sequence orthology; ISS sequence or structural similarity

Genes annotated directly (10):
- Ada (adenosine deaminase): involved in, IEP PMID:11038259; IBA
- Adrb1 (adrenoceptor beta 1): involved in, ISS; ISO
- Cort (cortistatin): involved in, IDA PMID:8622767
- Csf2 (colony stimulating factor 2): involved in, IMP PMID:12047622
- Drd3 (dopamine receptor D3): involved in, IMP PMID:15913875
- Fxr1 (FMR1 autosomal homolog 1): involved in, ISS; ISO
- Nmu (neuromedin U): involved in, IDA PMID:20233222
- Per3 (period circadian regulator 3): involved in, ISS; ISO
- Pglyrp1 (peptidoglycan recognition protein 1): involved in, IEP PMID:11145837
- Ptgds (prostaglandin D2 synthase): involved in, IEA; ISO; ISS PMID:10781097

Further genes annotated to more specific terms (28):
- Uts2r (urotensin 2 receptor)
- Pmch (pro-melanin-concentrating hormone)
- Ptger2 (prostaglandin E receptor 2)
- Ptger4 (prostaglandin E receptor 4)
- Casp1 (caspase 1)
- Il6 (interleukin 6)
- Grin2b (glutamate ionotropic receptor NMDA type subunit 2B)
- Ptgdr (prostaglandin D2 receptor)
- Il18 (interleukin 18)
- Drd2 (dopamine receptor D2)
- Ghrh (growth hormone releasing hormone)
- Mtnr1b (melatonin receptor 1B)
- Uts2 (urotensin 2)
- Adora1 (adenosine A1 receptor)
- Ptgdrl1 (prostaglandin D2 receptor-like 1)
- Npy2r (neuropeptide Y receptor Y2)
- Chrnb2 (cholinergic receptor nicotinic beta 2 subunit)
- Ghrhr (growth hormone releasing hormone receptor)
- Opn4 (opsin 4)
- Cartpt (CART prepropeptide)
- Ptger3 (prostaglandin E receptor 3)
- Adora2a (adenosine A2a receptor)
- Kcna2 (potassium voltage-gated channel subfamily A member 2)
- Ghrl (ghrelin and obestatin prepropeptide)
- Alb (albumin)
- Ptger1 (prostaglandin E receptor 1)
- Parp1 (poly (ADP-ribose) polymerase 1)
- Drd1 (dopamine receptor D1)
